# cell junction maintenance (GO:0034331)

Organism: Homo sapiens
Source: miEAA, GO Annotations indirect mature

microRNAs (34):
hsa-miR-10b-3p, hsa-miR-5100, hsa-miR-4689, hsa-miR-1285-5p, hsa-miR-1470, hsa-miR-29b-3p, hsa-miR-3928-3p, hsa-miR-1243, hsa-miR-29a-3p, hsa-miR-642a-5p, hsa-miR-1224-5p, hsa-miR-337-3p, hsa-miR-548c-3p, hsa-miR-375-3p, hsa-miR-142-5p, hsa-miR-6858-5p, hsa-miR-6124, hsa-miR-3942-3p, hsa-miR-4667-3p, hsa-miR-338-5p, hsa-miR-376c-3p, hsa-miR-3117-5p, hsa-miR-141-5p, hsa-miR-3148, hsa-miR-653-3p,
hsa-miR-1304-3p, hsa-miR-335-5p, hsa-miR-4286, hsa-miR-155-5p, hsa-miR-7161-5p, hsa-miR-3915, hsa-miR-5003-5p, hsa-miR-548u, hsa-miR-3688-3p
